Set: alad
Species: Homo sapiens
Database: Harmonizome dataset GeneRIF Biological Term Annotations
Description: aminolevulinate dehydratase. The ALAD enzyme is composed of 8 identical subunits and catalyzes the condensation of 2 molecules of delta-aminolevulinate to form porphobilinogen (a precursor of heme, cytochromes and other hemoproteins). ALAD catalyzes the second step in the porphyrin and heme biosynthetic pathway; zinc is essential for enzymatic activity. ALAD enzymatic activity is inhibited by lead and a defect in the ALAD structural gene can cause increased sensitivity to lead poisoning and acute hepatic porphyria. [provided by RefSeq, Jul 2008] (NCBI Entrez Gene Database, 210)
Set type: biological term
Association: gene-biological term associations from literature-supported statements describing functions of genes
Measurement: association by literature curation

Genes (2):
- ALAD (aminolevulinate dehydratase)
- VDR (vitamin D receptor)
